VSX1 (Homo sapiens): relations recorded in curated interaction databases

VSX1 interacts with ARID3A (IntAct/BioGRID) [PMID 35140242]; ARID3B (IntAct/BioGRID) [PMID 35140242]; ATXN1 (IntAct/BioGRID) [PMID 35140242]; BAG6 (IntAct) [PMID 32814053]; BASP1 (IntAct/BioGRID) [PMID 35140242]; BCOR (IntAct/BioGRID) [PMID 35140242]; CHD6 (IntAct/BioGRID) [PMID 35140242]; CHD7 (IntAct/BioGRID) [PMID 35140242]; CIC (IntAct/BioGRID) [PMID 35140242]; CSNK2A1 (IntAct/BioGRID) [PMID 26186194, 28514442, 33961781]; CSNK2A2 (IntAct/BioGRID) [PMID 26186194, 28514442, 33961781]; CSNK2B (IntAct/BioGRID) [PMID 26186194, 28514442, 33961781]; CTBP2 (BioGRID) [PMID 26186194]; DST (IntAct/BioGRID) [PMID 35140242]; DVL2 (BioGRID) [PMID 34299191]; EHMT1 (IntAct/BioGRID) [PMID 35140242]; EHMT2 (IntAct/BioGRID) [PMID 35140242]; FBRSL1 (IntAct/BioGRID) [PMID 35140242]; FOXP1 (IntAct/BioGRID) [PMID 35140242]; FOXP4 (IntAct/BioGRID) [PMID 35140242]; H2AC20 (IntAct/BioGRID) [PMID 26186194, 28514442, 33961781]; HOXB9 (IntAct/BioGRID) [PMID 35140242]; HSPA8 (IntAct/BioGRID) [PMID 26186194, 28514442]; KDM2B (IntAct/BioGRID) [PMID 35140242]; MCCC1 (IntAct/BioGRID) [PMID 35140242].
VSX1 interacts with MCCC2 (IntAct/BioGRID) [PMID 35140242]; MOCS3 (BioGRID) [PMID 26186194]; NFIA (IntAct/BioGRID) [PMID 35140242]; NFIB (IntAct/BioGRID) [PMID 35140242]; NR2C1 (IntAct/BioGRID) [PMID 35140242]; NR2C2 (IntAct/BioGRID) [PMID 35140242]; PAX5 (BioGRID) [PMID 35140242]; PCCA (IntAct/BioGRID) [PMID 35140242]; PCCB (IntAct/BioGRID) [PMID 35140242]; PPBP (IntAct) [PMID 33179750]; RLF (IntAct/BioGRID) [PMID 35140242]; RREB1 (IntAct/BioGRID) [PMID 35140242]; SATB1 (IntAct/BioGRID) [PMID 35140242]; SATB2 (IntAct/BioGRID) [PMID 35140242]; SETDB1 (IntAct/BioGRID) [PMID 35140242]; SINHCAF (IntAct/BioGRID) [PMID 35140242]; TBL1X (IntAct/BioGRID) [PMID 35140242]; TCF7 (IntAct/BioGRID) [PMID 35140242]; TFE3 (IntAct/BioGRID) [PMID 35140242]; TLE1 (IntAct/BioGRID) [PMID 35140242]; TLE3 (IntAct/BioGRID) [PMID 35140242]; TLE4 (IntAct/BioGRID) [PMID 35140242]; TLE5 (IntAct/BioGRID) [PMID 35140242]; TPM4 (IntAct/BioGRID) [PMID 35140242]; TRPS1 (IntAct/BioGRID) [PMID 35140242].
VSX1 interacts with TSHZ3 (IntAct/BioGRID) [PMID 35140242]; TUBA1A (IntAct/BioGRID) [PMID 26186194, 28514442]; USP12 (IntAct/BioGRID) [PMID 28514442, 33961781, 35140242]; USP46 (IntAct/BioGRID) [PMID 35140242]; USP9Y (BioGRID) [PMID 26186194]; VCL (IntAct/BioGRID) [PMID 35140242]; WDR20 (IntAct/BioGRID) [PMID 26186194, 35140242]; WDR48 (IntAct/BioGRID) [PMID 35140242]; WIZ (IntAct/BioGRID) [PMID 35140242]; ZEB2 (IntAct/BioGRID) [PMID 35140242]; ZFHX3 (IntAct/BioGRID) [PMID 35140242]; ZFHX4 (IntAct/BioGRID) [PMID 35140242]; ZKSCAN4 (IntAct/BioGRID) [PMID 35140242]; ZNF516 (IntAct/BioGRID) [PMID 35140242]; ZNF608 (IntAct/BioGRID) [PMID 35140242]; ZNF609 (IntAct/BioGRID) [PMID 35140242]; ZNF644 (IntAct/BioGRID) [PMID 35140242].